Organism: Schizosaccharomyces pombe
Source: PomBase single-locus phenotype annotations

Genes whose perturbation gives this phenotype (1):
- mga2 (IPT/TIG ankyrin repeat-containing transcription regulator): mga2delta (deletion, Substance quantification) PMID:27053105; mga2delta (deletion, Substance quantification) PMID:42562571

Phenotype: increased cellular phosphatidic acid level
A cell phenotype observed in the vegetative growth phase of the life cycle in which the amount of a phosphatidic acid measured in a cell is higher than normal.
Identifier: FYPO:0005587
Synonyms: increased cellular phosphatidic acid level during vegetative growth
Parent terms: is a increased level of substance in cell during vegetative growth
